Disease: congenital muscular dystrophy due to integrin alpha-7 deficiency
Species: Xenopus tropicalis
Database: Alliance of Genome Resources disease annotations
Description: A congenital muscular dystrophy characterized by autosomal recessive inheritance that has material basis in compound heterozygous mutation in the ITGA7 gene on chromosome 12q13.
Identifier: DOID:0110639
Synonyms: congenital muscular dystrophy due to ITGA7 deficiency; congenital muscular dystrophy, ITGA7-related; congenital muscular dystrophy with integrin alpha-7 deficiency; congenital muscular dystrophy with ITGA7 deficiency; congenital myopathy due to Integrin Alpha-7 deficiency
Parent terms: is a congenital muscular dystrophy; is a autosomal recessive disease
Evidence codes: IEA electronic annotation

Associated genes (1):
- itga7 (integrin subunit alpha 7): implicated via orthology, IEA based on ITGA7 (Hsa), Itga7 (Mmu)
